skeletal muscle
Danio rerio, ZFIN single-gene phenotypes, by affected structure or process

Muscle, composed of long cylindrical, multinucleated cells that attaches to the skeleton via tendons.

Identifier: ZFA:0005277
Parent terms: is a muscle
Child terms with annotated genes: adductor muscle (2); abductor muscle (2); skeletal muscle cell (218)
Aspect: zebrafish anatomy

Genes whose perturbation gives this phenotype (148):
- neb (nebulin): (decreased force) neb<sa15371/sa15371> ZDB-PUB-240318-1; (sarcomere decreased length) neb<hu2849/hu2849> (AB) ZDB-PUB-120105-28; (refractivity) neb<sa34628/sa34628> ZDB-PUB-240318-1; 22 more
- klhl41b (kelch like family member 41b): (myofibril disorganized) WT + MO2-klhl41b ZDB-PUB-140108-11; (sarcomere disorganized) WT + MO2-klhl41b ZDB-PUB-140108-11; (refractivity) WT + MO2-klhl41b ZDB-PUB-140108-11; 2 more
- smyhc1 (slow myosin heavy chain 1): (Z disc disorganized) WT + MO1-smyhc1 ZDB-PUB-100112-16
- mymk (myomaker, myoblast fusion factor): (morphology) mymk<mb14/mb14> ZDB-PUB-181127-56; (fat cell increased amount) mymk<mb14/mb14> ZDB-PUB-181127-56; (malformed) mymk<mb14/mb14> ZDB-PUB-180718-10; 1 more
- fer1l6 (fer-1 like family member 6): (sarcoplasmic reticulum disorganized) WT + MO1-fer1l6 ZDB-PUB-181206-11; (I band disorganized) WT + MO1-fer1l6 ZDB-PUB-181206-11; (malformed) WT + MO1-fer1l6 ZDB-PUB-181206-11; 2 more
- ccdc78 (coiled-coil domain containing 78): (myofibril disorganized) AB + MO1-ccdc78 ZDB-PUB-120724-21
- trappc11 (trafficking protein particle complex subunit 11): (structure) AB + MO1-trappc11 ZDB-PUB-230226-32
- mtmr12 (myotubularin related protein 12): (T-tubule disorganized) AB + MO2-mtmr12 ZDB-PUB-130710-122; (myofibril disorganized) AB + MO2-mtmr12 ZDB-PUB-130710-122; (refractivity) AB + MO2-mtmr12 ZDB-PUB-130710-122; 2 more
- klhl40a (kelch like family member 40a): (myofibril loose) WT + MO1-klhl40a ZDB-PUB-130709-27; (myofibril undulate) WT + MO1-klhl40a ZDB-PUB-130709-27
- washc4 (WASH complex subunit 4): (mitochondrion malformed) WT + MO1-washc4 ZDB-PUB-180717-4; (sarcomere organization decreased process quality) WT + MO1-washc4 ZDB-PUB-180717-4; (sarcomere disorganized) WT + MO1-washc4 ZDB-PUB-180717-4
- uqcc6 (ubiquinol-cytochrome c reductase complex assembly factor 6): (ATP decreased amount) uqcc6<sdm1/sdm1> ZDB-PUB-200403-39; (respiratory chain complex III decreased amount) uqcc6<sdm1/sdm1> ZDB-PUB-200403-39
- vcp (valosin containing protein): (skeletal muscle myofibril disorganized) WT + MO4-vcp ZDB-PUB-180717-4; (skeletal myofibril assembly decreased process quality) WT + MO4-vcp ZDB-PUB-180717-4; (mitochondrion malformed) WT + MO4-vcp ZDB-PUB-180717-4
- lamp2 (lysosome associated membrane protein 2): (TOR signaling increased process quality) lamp2<xu082/xu082> (WIK) ZDB-PUB-190624-9
- tnnt3b (troponin T type 3b (skeletal, fast)): (sarcomere disorganized) WT + MO1-tnnt3b ZDB-PUB-110124-2
- chchd4a (coiled-coil-helix-coiled-coil-helix domain containing 4a): (spatial pattern) chchd4a<bns292/bns292>; cms1Tg ZDB-PUB-181127-22; (mitochondrion morphology) chchd4a<bns292/bns292>; cms1Tg ZDB-PUB-181127-22; (mitochondrion has extra parts of type skeletal muscle inclusion body) chchd4a<bns292/bns292> (AB) ZDB-PUB-181127-22; 1 more
- tmod4 (tropomodulin 4 (muscle)): (decreased strength) tmod4<pc20/pc20> ZDB-PUB-141008-5
- plecb (plectin b): (sarcomere disorganized) WT + MO1-plecb ZDB-PUB-150414-8; (nucleus circular) WT + MO1-plecb ZDB-PUB-150414-8; (refractivity) WT + MO1-plecb ZDB-PUB-150414-8
- ngly1 (N-glycanase 1): (decreased mass) ngly1<zf3678/zf3678> (AB) ZDB-PUB-220701-1
- rapsn (receptor-associated protein of the synapse, 43kD): (acetylcholine-gated channel complex distributed) rapsn<th26/th26> ZDB-PUB-161101-4
- cct4 (chaperonin containing TCP1, subunit 4 (delta)): (skeletal myofibril assembly decreased occurrence) cct4<pc34/pc34> ZDB-PUB-180111-12
- tmem43 (transmembrane protein 43): (decreased amount) tmem43<wue4/+> (TL) ZDB-PUB-220911-4; (decreased amount) tmem43<wue4/wue4> (TL) ZDB-PUB-220911-4
- lpin1a (lipin 1a): (skeletal muscle myofibril disorganized) AB + MO2-lpin1a ZDB-PUB-210120-2
- klhl41a (kelch like family member 41a): (sarcomere disorganized) WT + MO2-klhl41a ZDB-PUB-140108-11; (myofibril disorganized) WT + MO2-klhl41a ZDB-PUB-140108-11; (refractivity) WT + MO2-klhl41a ZDB-PUB-140108-11; 2 more
- tcp1 (t-complex 1): (skeletal myofibril assembly decreased occurrence) tcp1<hi3564Tg/hi3564Tg> ZDB-PUB-180111-12
- ptpmt1 (protein tyrosine phosphatase mitochondrial 1): (morphology) ptpmt1<f16/f16> ZDB-PUB-150211-28; (mitochondrial intermembrane space increased size) ptpmt1<f16/f16> ZDB-PUB-150211-28; (mitochondrion morphology) ptpmt1<f16/f16> ZDB-PUB-150211-28; 5 more
- ccn6 (cellular communication network factor 6): (ATP decreased amount) AB + MO3-ccn6 ZDB-PUB-210302-9; (inflamed) AB + MO3-ccn6 ZDB-PUB-210302-9; (NADH increased amount) AB + MO3-ccn6 ZDB-PUB-210302-9; 1 more
- mybpc2b (myosin binding protein Cb): (sarcomere decreased length) TU + MO2-mybpc2b ZDB-PUB-160330-7; (apoptotic process increased process quality) TU + MO2-mybpc2b ZDB-PUB-160330-7
- epg5 (ectopic P-granules 5 autophagy tethering factor): (autophagosome increased amount) epg5<ia31/ia31> ZDB-PUB-190227-20; (mitochondrial outer membrane dilated) epg5<ia31/ia31> ZDB-PUB-190227-20
- cct8 (chaperonin containing TCP1, subunit 8 (theta)): (skeletal myofibril assembly decreased occurrence) cct8<mn30Gt/mn30Gt> ZDB-PUB-180111-12
- vmp1 (vacuole membrane protein 1): (autophagy process quality) vmp1<jt3/jt3> (RW) ZDB-PUB-190919-1
- cavin4b (caveolae associated protein 4b): (increased amount) cavin4b<s983/s983> ZDB-PUB-160614-5; (decreased amount) cavin4b<s983/s983> ZDB-PUB-160614-5; (ERK1 and ERK2 cascade occurrence) cavin4b<s983/s983> ZDB-PUB-160614-5; 1 more
- ahsa1a (activator of HSP90 ATPase activity 1a): (absent) ahsa1a<mb23/mb23> ZDB-PUB-220714-11
- fbxo32 (F-box protein 32): (disorganized) WT + MO3-fbxo32 ZDB-PUB-160204-3; (morphology) WT + MO3-fbxo32 ZDB-PUB-160204-3; (refractivity) WT + MO3-fbxo32 ZDB-PUB-160204-3; 5 more
- chrna1 (cholinergic receptor nicotinic alpha 1 subunit): (skeletal muscle myofibril organization quality) chrna1<b107/b107> ZDB-PUB-050920-12
- capzb (capping actin protein of muscle Z-line subunit beta): (sarcomere disorganized) capzb<hi1858bTg/hi1858bTg>; pc21Tg ZDB-PUB-160114-5; (disorganized) capzb<hi1858bTg/hi1858bTg>; pc21Tg ZDB-PUB-160114-5
- npas4l (neuronal PAS domain protein 4 like): (spatial pattern) npas4l<bns423Tg/bns423Tg>; nkuasgfp1aTg ZDB-PUB-220901-7; (mislocalised) npas4l<bns423Tg/bns423Tg>; nkuasgfp1aTg ZDB-PUB-220901-7
- gars1 (glycyl-tRNA synthetase 1): (skeletal muscle myofibril disorganized) gars1<s266/s266> ZDB-PUB-160325-7; (skeletal muscle myofibril loose) gars1<s266/s266> ZDB-PUB-160325-7; (myofibril decreased thickness) gars1<s266/s266> ZDB-PUB-160325-7
- myl1 (myosin, light chain 1, alkali; skeletal, fast): (morphology) WT + MO1-myl1 ZDB-PUB-180915-5; (morphology) WT + MO2-myl1 ZDB-PUB-180915-5
- acta1b (actin alpha 1, skeletal muscle b): (skeletal myofibril assembly decreased occurrence) pc21Tg; pc22Tg + MO1-acta1b ZDB-PUB-180111-12; (skeletal myofibril assembly decreased occurrence) WT + MO1-acta1b ZDB-PUB-180111-12
- rbfox2 (RNA binding fox-1 homolog 2): (decreased force) AB + MO1-rbfox2 ZDB-PUB-150808-1
- tnnt1 (troponin T type 1 (skeletal, slow)): (refractivity) AB + MO2-tnnt1 ZDB-PUB-220216-21; (morphology) AB + MO2-tnnt1 ZDB-PUB-220216-21
- tbx6 (T-box transcription factor 6): (structure, cavities) tbx6<sa38869/sa38869> ZDB-PUB-201002-172
- pomt1 (protein-O-mannosyltransferase 1): (sarcoplasmic reticulum increased size) pomt1<sa14667/sa14667> (AB) ZDB-PUB-240126-13
- unc45b (unc-45 myosin chaperone B): (increased amount) WT + MO1-unc45b ZDB-PUB-250109-165; (increased amount) unc45b<sb60/sb60> ZDB-PUB-191024-6; (decreased amount) unc45b<sb60/sb60> ZDB-PUB-191024-6
- nfixa (nuclear factor I/Xa): (myofibril disorganized) AB + MO1-nfixa ZDB-PUB-130403-11
- zbtb42 (zinc finger and BTB domain containing 42): (neuromuscular junction decreased amount) WT + MO1-zbtb42 ZDB-PUB-140728-23; (disorganized) WT + MO1-zbtb42 ZDB-PUB-140728-23; (neuromuscular junction broken) WT + MO1-zbtb42 ZDB-PUB-140728-23; 1 more
- cct2 (chaperonin containing TCP1, subunit 2 (beta)): (skeletal myofibril assembly decreased occurrence) cct2<hi1269Tg/hi1269Tg> ZDB-PUB-180111-12
- zgc:112052 (zgc:112052): (refractivity) AB + MO1-zgc:112052 ZDB-PUB-210112-5; (filamentous actin disorganized) AB + MO1-zgc:112052 ZDB-PUB-210112-5
- cryabb (crystallin, alpha B, b): (nucleus circular) WT + MO1-cryabb ZDB-PUB-150414-8; (sarcomere disorganized) WT + MO1-cryabb ZDB-PUB-150414-8; (refractivity) WT + MO1-cryabb ZDB-PUB-150414-8
- ilk (integrin linked kinase): (increased amount) WT + MO1-ilk ZDB-PUB-190304-1
- popdc1 (popeye domain cAMP effector 1): (myofibril disorganized) popdc1<icl1/icl1> (AB) ZDB-PUB-151208-1; (muscle tendon junction detached from skeletal muscle cell) popdc1<icl1/icl1> (AB) ZDB-PUB-151208-1
- rbfox1l (RNA binding fox-1 homolog 1, like): (decreased force) AB + MO1-rbfox1l ZDB-PUB-150808-1
- kl (klotho): (vasculature mineralized) kl<zf3212/zf3212> (TU) ZDB-PUB-190912-13; (fibrotic) kl<zf3212/zf3212> (TU) ZDB-PUB-190912-13; (degenerate) kl<zf3212/zf3212> (TU) ZDB-PUB-190912-13
- smyd2a (SET and MYND domain containing 2a): (morphology) WT + MO2-smyd2a ZDB-PUB-121016-26; (morphology) WT + MO1-smyd2a ZDB-PUB-121016-26
- smyd1a (SET and MYND domain containing 1a): (refractivity) WT + CRISPR2-smyd1a ZDB-PUB-180115-1; (refractivity) WT + MO4-smyd1a ZDB-PUB-180115-1; (myosin filament disorganized) WT + MO5-smyd1a ZDB-PUB-180115-1
- tcap (titin-cap (telethonin)): (mitochondrial chromosome increased amount) AB + MO4-tcap ZDB-PUB-220405-19
- slc25a20 (solute carrier family 25 member 20): (adipose tissue infiltrative) slc25a20<nii7/nii7> (AB) ZDB-PUB-241210-1
- mtm1 (myotubularin 1): (refractivity) AB + MO4-mtm1 ZDB-PUB-130710-122; (T-tubule absent) AB + MO4-mtm1 ZDB-PUB-130710-122; (T-tubule disorganized) AB + MO4-mtm1 ZDB-PUB-130710-122; 4 more
- pdgfra (platelet-derived growth factor receptor, alpha polypeptide): (morphology) pdgfra<smh1300Gt/smh1300Gt> (TU) ZDB-PUB-170209-18
- cct3 (chaperonin containing TCP1, subunit 3 (gamma)): (skeletal myofibril assembly decreased occurrence) cct3<sa1761/sa1761> ZDB-PUB-180111-12
- galt (galactose-1-phosphate uridylyltransferase): (UDP-glucose:hexose-1-phosphate uridylyltransferase activity arrested) galt<zf2029/zf2029> ZDB-PUB-170916-4; (UDP-glucose:hexose-1-phosphate uridylyltransferase activity arrested) galt<zf2028/zf2028> ZDB-PUB-170916-4
- adss1 (adenylosuccinate synthase 1): (skeletal muscle myofibril morphology) AB + MO2-adss1 ZDB-PUB-160721-2
- hdac8 (histone deacetylase 8): (morphology) AB + MO2-hdac8 ZDB-PUB-180925-7; (myosin complex decreased amount) AB + MO2-hdac8 ZDB-PUB-180925-7
- pleca (plectin a): (refractivity) WT + MO1-pleca ZDB-PUB-150414-8
- rnf121 (ring finger protein 121): (action potential) rnf121<tm342/tm342> ZDB-PUB-150219-4
- ppargc1a (peroxisome proliferator-activated receptor gamma, coactivator 1 alpha): (mitochondrion increased amount) ppargc1a<zf3724/zf3724> ZDB-PUB-220608-6; (mitochondrion increased amount) ppargc1a<zf3723/zf3723> ZDB-PUB-220608-6; (mitochondrion increased amount) ppargc1a<zf3722/zf3722> ZDB-PUB-220608-6
- spegb (striated muscle enriched protein kinase b): (regulation of skeletal muscle contraction by regulation of release of sequestered calcium ion decreased process quality) spegb<hsc192/hsc192> (AB) ZDB-PUB-220317-6
- ryr1b (ryanodine receptor 1b (skeletal)): (longitudinal sarcoplasmic reticulum swollen) ryr1b<mi340/mi340> ZDB-PUB-120316-2; (sarcoplasmic reticulum membrane dilated) ryr1b<mi340/mi340> ZDB-PUB-120316-2; (myofibril disorganized) ryr1b<mi340/mi340> ZDB-PUB-120316-2
- dpm2 (dolichyl-phosphate mannosyltransferase subunit 2, regulatory): (membrane damaged) AB + MO2-dpm2 ZDB-PUB-160614-13
- ik (IK cytokine): (acetylcholine-gated channel complex decreased amount) ik<zf3518/zf3518> ZDB-PUB-210402-1
- tnnt3a (troponin T type 3a (skeletal, fast)): (sarcomere disorganized) WT + MO1-tnnt3a ZDB-PUB-110124-2
- scn4ab (sodium channel, voltage-gated, type IV, alpha, b): (disorganized) WT + MO1-scn4ab ZDB-PUB-140728-23
- stac3 (SH3 and cysteine rich domain 3): (sarcoplasmic reticulum swollen) stac3<mi34/mi34> ZDB-PUB-130709-4
- rab5c (RAB5C, member RAS oncogene family): (disorganized) WT + MO1-rab5c + MO4-tp53 ZDB-PUB-141206-3; (disorganized) WT + MO1-rab5c ZDB-PUB-141206-3
- rab5b (RAB5B, member RAS oncogene family): (morphology) WT + MO1-rab5b ZDB-PUB-141206-3; (morphology) WT + MO1-rab5b + MO4-tp53 ZDB-PUB-141206-3
- ppp2r3b (protein phosphatase 2, regulatory subunit B'', beta): (mitochondrion morphology) ppp2r3b<u1001/u1001> ZDB-PUB-230427-56; (mitochondrion decreased amount) ppp2r3b<u1001/u1001> ZDB-PUB-230427-56
- ttn.2 (titin, tandem duplicate 2): (myosin filament unstructured) ttn.2<uq21rp/uq21rp>; uq22rpTg ZDB-PUB-200728-18; (sarcomere disorganized) ttn.2<sfc10/sfc10> + MO4-ttn.2 (EKW) ZDB-PUB-151019-11; (sarcomere disorganized) ttn.2<sfc11/sfc11> + MO4-tp53 + MO5-ttn.2 (EKW) ZDB-PUB-151019-11; 8 more
- inpp5ka (inositol polyphosphate-5-phosphatase Ka): (neuromuscular junction morphology) inpp5ka<sa1619/sa1619> ZDB-PUB-170924-3; (skeletal muscle myofibril structure) inpp5ka<sa1619/sa1619> ZDB-PUB-170924-3; (acetylcholine-gated channel complex decreased size) inpp5ka<sa1619/sa1619> ZDB-PUB-170924-3
- vwa1 (von Willebrand factor A domain containing 1): (neuromuscular junction morphology) vu19Tg + CRISPR5-vwa1 + CRISPR6-vwa1 ZDB-PUB-210210-6; (neuromuscular junction morphology) vu19Tg + MO2-vwa1 ZDB-PUB-210210-6
- mgat1b (alpha-1,3-mannosyl-glycoprotein 2-beta-N-acetylglucosaminyltransferase b): (alpha-1,3-mannosylglycoprotein 2-beta-N-acetylglucosaminyltransferase activity decreased process quality) mgat1b<ecu300/ecu300> (AB) ZDB-PUB-240828-6; (sarcomere organization quality) mgat1b<ecu300/ecu300> (AB) ZDB-PUB-231125-2
- dnajb6a (DnaJ heat shock protein family (Hsp40) member B6a): (citrate synthase activity decreased process quality) dnajb6a<mnu13/mnu13> (TU) ZDB-PUB-240416-26; (refractivity) WT + MO1-dnajb6a ZDB-PUB-150414-8
- lnc.lemp (lncRNA encoded micropeptide): (disorganized) TU + MO1-lnc.lemp ZDB-PUB-200513-3
- cryaba (crystallin, alpha B, a): (sarcomere disorganized) WT + MO1-cryaba ZDB-PUB-150414-8; (refractivity) WT + MO1-cryaba ZDB-PUB-150414-8; (nucleus circular) WT + MO1-cryaba ZDB-PUB-150414-8
- mstnb (myostatin b): (lipid increased amount) mstnb<zf1027/zf1027> ZDB-PUB-160728-11; (triglyceride increased amount) mstnb<zf1027/zf1027> ZDB-PUB-160728-11
- cbfb (core-binding factor subunit beta): (decreased functionality) AB/TU + MO2-cbfb ZDB-PUB-100719-23
- fkrp (fukutin related protein): (neuromuscular junction morphology) AB + MO3-fkrp ZDB-PUB-190809-1
- cemip2 (cell migration inducing hyaluronidase 2): (muscle tendon junction spatial pattern) cemip2<sk38/sk38> ZDB-PUB-160730-5; (muscle tendon junction decreased amount) cemip2<sk38/sk38> ZDB-PUB-160730-5; (muscle tendon junction disorganized) cemip2<sk38/sk38> ZDB-PUB-160730-5; 4 more
- slc25a42 (solute carrier family 25 member 42): (mitochondrial inner membrane broken) AB + MO2-Hsa.SLC25A42 ZDB-PUB-151107-3; (mitochondrial membrane swollen) AB + MO2-Hsa.SLC25A42 ZDB-PUB-151107-3
- scn4aa (sodium channel, voltage-gated, type IV, alpha, a): (disorganized) WT + MO1-scn4aa ZDB-PUB-140728-23
- megf10 (multiple EGF-like-domains 10): (myofibril degenerate) megf10<sa13029/sa13029> ZDB-PUB-190704-4
- sgcd (sarcoglycan, delta (dystrophin-associated glycoprotein)): (inflamed) sgcd<ia401/ia401> ZDB-PUB-230827-52; (adipose tissue infiltrative) sgcd<ia401/ia401> ZDB-PUB-230827-52
- wars1 (tryptophanyl-tRNA synthetase 1): (skeletal muscle myofibril dissociated from skeletal muscle muscle tendon junction) NHGRI-1 + CRISPR1-wars1 + CRISPR2-wars1 + CRISPR3-wars1 + CRISPR4-wars1 ZDB-PUB-220712-12; (actin filament disorganized) NHGRI-1 + CRISPR1-wars1 + CRISPR2-wars1 + CRISPR3-wars1 + CRISPR4-wars1 ZDB-PUB-220712-12
- myo18b (myosin XVIIIB): (refractivity) myo18b<pc26/pc26> (TU) ZDB-PUB-170121-6; (refractivity) myo18b<pc25/pc25> (TU) ZDB-PUB-170121-6
- npl (N-acetylneuraminate pyruvate lyase (dihydrodipicolinate synthase)): (reactive oxygen species increased amount) WT + MO1-npl ZDB-PUB-181221-1; (morphology) WT + MO1-npl ZDB-PUB-181221-1
- pcyt2 (phosphate cytidylyltransferase 2, ethanolamine): (decreased mass) AB + CRISPR2-pcyt2 ZDB-PUB-230322-34; (decreased mass) AB + CRISPR1-pcyt2 ZDB-PUB-230322-34
- cacnb1 (calcium voltage-gated channel auxiliary subunit beta 1): (sarcomere decreased length) cacnb1<ts25/ts25> ZDB-PUB-160412-3
- tango2 (transport and golgi organization 2 homolog (Drosophila)): (mitochondrion spatial pattern) tango2<bwg211/bwg211> ZDB-PUB-230814-51; (sarcoplasmic reticulum spatial pattern) tango2<bwg211/bwg211> ZDB-PUB-230814-51; (sarcoplasmic reticulum collapsed) tango2<bwg211/bwg211> ZDB-PUB-230814-51; 6 more
- mpv17 (mitochondrial inner membrane protein MPV17): (mitochondrial crista broken) mpv17<cig10b/cig10b> ZDB-PUB-210922-6; (mitochondrion decreased diameter) mpv17<cig10b/cig10b> ZDB-PUB-210922-6; (mitochondrion decreased amount) mpv17<cig10b/cig10b> ZDB-PUB-210922-6; 1 more
- fut8a (fucosyltransferase 8a (alpha (1,6) fucosyltransferase)): (sarcomere morphology) WT + MO1-fut8a ZDB-PUB-230109-6; (refractivity) WT + MO1-fut8a ZDB-PUB-230109-6; (morphology) WT + MO1-fut8a ZDB-PUB-230109-6
- csrp3 (cysteine and glycine rich protein 3): (skeletal muscle myofibril decreased width) csrp3<fdu30/fdu30> ZDB-PUB-190304-1; (skeletal muscle myofibril spatial pattern) csrp3<fdu30/fdu30> ZDB-PUB-190304-1
- dag1 (dystroglycan 1): (dystrophic) dag1<hu3072/hu3072> ZDB-PUB-110221-8; (neuromuscular junction morphology) AB + MO1-dag1 + MO2-dag1 ZDB-PUB-190809-1
- ldb3a (LIM domain binding 3a): (refractivity) WT + MO1-ldb3a ZDB-PUB-150414-8
- obscnb (obscurin, cytoskeletal calmodulin and titin-interacting RhoGEF b): (protein complex involved in cell adhesion morphology) WT + MO2-obscnb ZDB-PUB-120106-16; (Z disc alignment skeletal muscle Z disc) WT + MO2-obscnb ZDB-PUB-120106-16; (morphology) WT + MO2-obscnb ZDB-PUB-120106-16; 2 more
- actc1b (actin alpha cardiac muscle 1b): (sarcomere increased thickness) WT + MO1-actc1b ZDB-PUB-150502-3; (decreased amount) WT + MO2-actc1b ZDB-PUB-180209-7; (cellular anatomical structure aggregated) WT + MO1-actc1b ZDB-PUB-150502-3; 10 more
- abcc6a (ATP binding cassette subfamily C member 6a): (Gla protein decreased amount) abcc6a<zf3475/zf3475> (AB) ZDB-PUB-210103-1; (vitamin K decreased amount) abcc6a<zf3475/zf3475> (AB) ZDB-PUB-210103-1
- lepb (leptin b): (adipose tissue infiltrative) lepb<ibl54/ibl54> (AB/TL) ZDB-PUB-230415-52
- ddx27 (DEAD-box helicase 27): (structure) ddx27<zf3030/zf3030> ZDB-PUB-180711-10; (decreased amount) ddx27<zf3030/zf3030> ZDB-PUB-180711-10; (sarcomere disorganized) ddx27<zf3030/zf3030> ZDB-PUB-180711-10; 1 more
- lars1b (leucyl-tRNA synthetase 1b): (autophagosome increased distribution) lars1b<oi3/oi3>; oi2Tg (AB) ZDB-PUB-210418-12; (autolysosome increased distribution) lars1b<oi3/oi3>; oi2Tg (AB) ZDB-PUB-210418-12
- vcla (vinculin a): (sarcomere decreased thickness) WT + MO1-vcla ZDB-PUB-091023-12; (Z disc increased width) WT + MO1-vcla ZDB-PUB-091023-12
- hspb9l (heat shock protein, alpha-crystallin-related, b9-like): (refractivity) WIK + MO1-hspb9l + MO5-tp53 ZDB-PUB-120110-7; (refractivity) WIK + MO2-hspb9l + MO5-tp53 ZDB-PUB-120110-7
- fhl1a (four and a half LIM domains 1a): (refractivity) WT + MO3-fhl1a ZDB-PUB-180509-21; (decreased amount) WT + MO3-fhl1a ZDB-PUB-180509-21; (morphology) WT + MO3-fhl1a ZDB-PUB-180509-21; 5 more
- hel: (increased amount) hel<tg287/tg287> ZDB-PUB-191024-6; (decreased amount) hel<tg287/tg287> ZDB-PUB-191024-6
- washc5 (WASH complex subunit 5): (decreased functionality) WT + MO2-washc5 ZDB-PUB-100929-15
- polg (polymerase (DNA directed), gamma): (NADH dehydrogenase (ubiquinone) activity decreased magnitude) polg<sa9574/sa9574> ZDB-PUB-210121-11; (mitochondrion decreased mass) polg<sa9574/sa9574>; ia301Tg ZDB-PUB-210121-11; (mitochondrion decreased mass) polg<sa9574/sa9574>; gz15Tg ZDB-PUB-210121-11; 4 more
- desmb (desmin b): (increased amount) desmb<kg156/kg156> (AB) ZDB-PUB-210407-73
- desma (desmin a): (absent) desma<kg97/kg97> (AB) ZDB-PUB-210407-73; (refractivity) WT + MO2-desma ZDB-PUB-150414-8; (nucleus circular) WT + MO2-desma ZDB-PUB-150414-8; 4 more
- cox7a1 (cytochrome c oxidase subunit 7A1): (D-glucose 6-phosphate decreased amount) cox7a1<brn6/brn6> ZDB-PUB-240505-3; (isoleucine increased amount) cox7a1<brn6/brn6> ZDB-PUB-240505-3; (mitochondrial respirasome assembly decreased process quality) cox7a1<brn6/brn6> ZDB-PUB-240505-3; 23 more
- dio2 (iodothyronine deiodinase 2): (decreased amount) dio2<lv1/lv1> ZDB-PUB-160902-11; (increased amount) dio2<lv1/lv1> ZDB-PUB-160902-11
- myof (myoferlin): (myoseptum morphology) WT + MO1-myof ZDB-PUB-190713-4; (skeletal muscle myofibril undulate) WT + MO1-myof ZDB-PUB-190713-4
- mbnl1 (muscleblind-like splicing regulator 1): (alternative mRNA splicing, via spliceosome disrupted) mbnl1<b1358/b1358> ZDB-PUB-210616-20; (alternative mRNA splicing, via spliceosome disrupted) mbnl1<b1359/b1359> ZDB-PUB-210616-20
- col6a2 (collagen, type VI, alpha 2): (skeletal muscle myofibril disorganized) WT + MO1-col6a2 ZDB-PUB-150913-3
- pomt2 (protein-O-mannosyltransferase 2): (absent) pomt2<zf3886/zf3886> (AB/TU) ZDB-PUB-221212-6
- pyroxd1 (pyridine nucleotide-disulphide oxidoreductase domain 1): (morphology) WT + MO1-pyroxd1 + MO2-pyroxd1 ZDB-PUB-161018-3; (broken) WT + MO1-pyroxd1 + MO2-pyroxd1 ZDB-PUB-161018-3; (sarcomere structure) WT + MO1-pyroxd1 + MO2-pyroxd1 ZDB-PUB-161018-3; 4 more
- lama2 (laminin subunit alpha 2): (decreased strength) lama2<teg15a/teg15a> ZDB-PUB-151105-1; (disorganized) lama2<teg15a/teg15a> ZDB-PUB-151105-1; (structure) lama2<teg15a/teg15a> ZDB-PUB-151105-1; 1 more
- hsp90aa1.1 (heat shock protein 90 alpha family class A member 1, tandem duplicate 1): (Z disc disorganized) hsp90aa1.1<tu44c/tu44c> ZDB-PUB-100112-16; (increased amount) WT + MO4-hsp90aa1.1 ZDB-PUB-250109-165; (increased amount) WT + MO4-hsp90aa1.1 ZDB-PUB-220714-11; 1 more
- chchd10 (coiled-coil-helix-coiled-coil-helix domain containing 10): (skeletal muscle myofibril disorganized) WT + MO2-chchd10 ZDB-PUB-180110-9; (skeletal muscle myofibril disorganized) WT + MO1-chchd10 ZDB-PUB-180110-9; (refractivity) WT + MO1-chchd10 ZDB-PUB-180110-9; 1 more
- gne (glucosamine (UDP-N-acetyl)-2-epimerase/N-acetylmannosamine kinase): (muscle cell loose) WT + MO1-gne ZDB-PUB-140410-12; (muscle cell loose) WT + MO2-gne ZDB-PUB-140410-12
- dlst (dihydrolipoamide S-succinyltransferase): (mitochondrion structure) dlst<t21498/t21498> ZDB-PUB-150224-21; (mitochondrial crista decreased amount) dlst<t21498/t21498> ZDB-PUB-150224-21; (mitochondrion vacuolated) dlst<t21498/t21498> ZDB-PUB-150224-21
- spast (spastin): (increased amount) spast<ula1/ula1> ZDB-PUB-200422-174; (hexadecatrienoic acid decreased amount) spast<ula1/ula1> ZDB-PUB-200422-174; (cholesteryl ester decreased amount) spast<ula1/ula1> ZDB-PUB-200422-174; 2 more
- bin1b (bridging integrator 1b): (nucleus mislocalised) AB + MO2-bin1b ZDB-PUB-230720-91; (nucleus aggregated) AB + MO2-bin1b ZDB-PUB-230720-91; (nucleolus low brightness) AB + MO2-bin1b ZDB-PUB-230720-91; 7 more
- klhl40b (kelch like family member 40b): (myofibril undulate) WT + MO1-klhl40b ZDB-PUB-130709-27; (myofibril undulate) WT + MO2-klhl40b ZDB-PUB-130709-27; (myofibril loose) WT + MO2-klhl40b ZDB-PUB-130709-27; 1 more
- gaa (alpha glucosidase): (glycogen granule increased amount) gaa<zf752/zf752> ZDB-PUB-170104-2; (autophagosome increased amount) gaa<zf752/zf752> ZDB-PUB-170104-2
- actn2b (actinin, alpha 2b): (lacks parts or has fewer parts of type slow muscle cell myofibril) AB + MO2-actn2b ZDB-PUB-120125-17; (myofibril morphology) AB + MO2-actn2b ZDB-PUB-120125-17; (contractile muscle fiber decreased size) AB + MO2-actn2b ZDB-PUB-120125-17; 1 more
- myot (myotilin): (skeletal muscle myofibril absent) WT + MO1-myot ZDB-PUB-150414-8; (refractivity) WT + MO1-myot ZDB-PUB-150414-8; (nucleus circular) WT + MO1-myot ZDB-PUB-150414-8; 1 more
- sil1 (SIL1 nucleotide exchange factor): (refractivity) AB + MO2-sil1 ZDB-PUB-161030-8; (morphology) AB + MO2-sil1 ZDB-PUB-161030-8; (morphology) AB + MO1-sil1 ZDB-PUB-161030-8; 1 more
- chrnd (cholinergic receptor nicotinic delta subunit): (potassium channel complex decreased amount) chrnd<tj19d/tj19d> ZDB-PUB-090310-23; (acetylcholine-gated channel complex absent) chrnd<tj19d/tj19d> ZDB-PUB-090310-23
- uba5 (ubiquitin-like modifier activating enzyme 5): (mitochondrion elongated) uba5<mnu11/mnu11> (TU) ZDB-PUB-231204-11; (mitochondrion morphology) uba5<mnu11/mnu11> (TU) ZDB-PUB-231204-11; (mitochondrion degenerate) uba5<mnu11/mnu11> (TU) ZDB-PUB-231204-11
- cct5 (chaperonin containing TCP1, subunit 5 (epsilon)): (skeletal myofibril assembly decreased occurrence) cct5<tf212b/tf212b> ZDB-PUB-180111-12; (decreased functionality) cct5<tf212b/tf212b> ZDB-PUB-180111-12; (skeletal myofibril assembly decreased occurrence) cct5<tf212b/tf212b>; pc21Tg; pc22Tg ZDB-PUB-180111-12; 1 more
- col6a1 (collagen, type VI, alpha 1): (morphology) AB + MO1-col6a1 ZDB-PUB-100330-28; (morphology) AB + MO2-col6a1 ZDB-PUB-100330-28; (muscle cell disorganized) col6a1<ama605003/+> (TU) ZDB-PUB-150730-1; 3 more
- dnajb6b (DnaJ heat shock protein family (Hsp40) member B6b): (nucleus circular) WT + MO1-dnajb6b ZDB-PUB-150414-8; (refractivity) WT + MO1-dnajb6b ZDB-PUB-150414-8; (sarcomere disorganized) WT + MO1-dnajb6b ZDB-PUB-150414-8
- bag3 (BAG cochaperone 3): (structure) WT + MO2-bag3 ZDB-PUB-201103-18; (refractivity) WT + MO2-bag3 ZDB-PUB-150414-8; (malformed) bag3<ulm104/+> + MO2-bag3 ZDB-PUB-201103-18; 2 more
- col22a1 (collagen, type XXII, alpha 1): (muscle tendon junction morphology) col22a1<zf3608/zf3608> (AB/TU) ZDB-PUB-220315-14; (sarcolemma decreased length) col22a1<zf3608/zf3608> (AB/TU) ZDB-PUB-220315-14
- wdr11 (WD repeat domain 11): (refractivity) AB/TL + MO1-wdr11 ZDB-PUB-171222-2; (refractivity) AB/TL + MO2-wdr11 ZDB-PUB-171222-2
- pgm5 (phosphoglucomutase 5): (morphology) WT + MO1-pgm5 ZDB-PUB-140626-2; (disorganized) WT + MO1-pgm5 ZDB-PUB-140626-2; (paralysed) WT + MO1-pgm5 ZDB-PUB-140626-2
- cars1 (cysteinyl-tRNA synthetase 1): (degenerate) cars1<sa964/sa964> (TL) ZDB-PUB-120207-1
- dmd (dystrophin): (myofibril detached from skeletal muscle muscle tendon junction) dmd<ta222a/ta222a> ZDB-PUB-170914-4; (disorganized) TL + MO2-dmd ZDB-PUB-150718-1; (structure) dmd<ta222a/ta222a> ZDB-PUB-110328-7; 17 more
- golga2 (golgin A2): (morphology) AB + MO1-golga2 ZDB-PUB-160109-10; (refractivity) AB + MO1-golga2 ZDB-PUB-160109-10; (refractivity) AB + MO2-golga2 ZDB-PUB-160109-10; 1 more
- smyd1b (SET and MYND domain containing 1b): (striated muscle thin filament disorganized) WT + MO1-smyd1b ZDB-PUB-140402-1; (decreased functionality) WT + MO4-smyd1b ZDB-PUB-110823-10; (sarcomere disorganized) smyd1b<zf340/zf340> ZDB-PUB-160614-2; 5 more

Further genes annotated to more specific terms (148):
ift88, cdkn1ca, b3galnt2, igf1rb, celsr1a, gja2, larp6a, lamb2, naca, lamc1, exosc8, atoh8, orai1b, mbnl2, ryr3, lamc3, marcksa, exosc9, cdipt, pink1, slc39a11, tpcn2, mtmr8, mir30e-2, ambra1a,
lurap1, crkl, lamb1a, cavin1a, dnm2a, akap12b, mybpc1, dnm1a, tnnt2d, polg2, cdh2, crk, mibp2, dock1, plekho1b, myod1, dok7b, iqce, cdon, gpc4, bmpr1ba, smad4a, ip6k2a, cacna1ab, cdh15,
atp2a1, stk36, mymx, chrne, jam3b, dmrt2b, tgfbi, prmt5, met, myo18ab, dldh, spns1, vangl2, strn3, dul, lrp4, nphs1, rbm24a, jam2a, gli2a, sox6, flncb, sufu, lbx2, shha,
carm1, arrb2b, srpk3, mfn2, kif7, styxl2, tnpo1, dpf3, grk3, ache, mkxa, ptch2, six1b, noc3l, hhip, col15a1a, flii, arhgef28a, apobec2b, flnca, ryr1a, mylpfa, smo, fermt2, lrrc39,
pgam2, smn1, meox1, tm4sf5, ambra1b, igf1ra, gfpt1, prkn, mir3906, ripply1, myog, ruz, mir214a, six1a, drc4, las1l, tnnt2c, ppp2r2d, tur, prdm1a, apobec2a, mob4, smpx, selenon, rnf213a,
tnni2a.4, mef2ca, dock5, tpm3, blzf1, ptch1, nup88, disp1, mir30a, buf, col15a1b, aldh1a2, itga7, gmppb, rbm24b, ttn.1, map3k20b, park7, qkia, pop, popdc2, boc, cd38
